Organism: Bos taurus
Source: Gene Ontology annotations
Aspect: biological process
Evidence codes: IEA electronic annotation

Genes annotated directly (1):
- ITPK1 (inositol-tetrakisphosphate 1-kinase): involved in, IEA

GO term: inositol trisphosphate metabolic process
The chemical reactions and pathways involving myo-inositol phosphate, 1,2,3,4,5,6-cyclohexanehexol, with three phosphate groups attached.
Identifier: GO:0032957
Synonyms: inositol trisphosphate metabolism; IP3 metabolic process; IP3 metabolism
Parent terms: is a inositol phosphate metabolic process
